Relations of Homo sapiens GOLGA2P5 in MSigDB transcription factor motif sets, through Pathway Commons

GOLGA2P5 has its expression controlled by AR; IL10; MEIS1; PDX1; SMAD4; TGIF1.